Organism: Homo sapiens
Source: Enrichr library Virus-Host PPI P-HIPSTer 2020
Set type: human proteins that interact, or are predicted to interact, with a virus or viral protein
Resource: http://phipster.org/

Genes (9):
AP1B1, AP1G1, AP1G2, AP2A1, AP2A2, AP2B1, GGA1, GGA2, GGA3

Gene list: Human papillomavirus 109 E4 protein (gene: E4)
